Gene list: convenient
Species: Homo sapiens
Database: Harmonizome dataset GeneRIF Biological Term Annotations
Set type: biological term
Association: gene-biological term associations from literature-supported statements describing functions of genes
Measurement: association by literature curation

Genes (18):
WIPI1, HBA2, CFTR, CST3, HBA1, CD24, MAPT, EWSR1, GSK3B, GLB1, RUNX1T1, ALK, NR4A3, CACNA1A, HRAS, TNFSF13, RBP4, TP53
